Organism: Schizosaccharomyces pombe
Source: Gene Ontology annotations
Aspect: cellular component
Evidence codes: IDA direct assay; IPI physical interaction

Genes annotated directly (3):
- edc1 (protein Edc1): part of, IDA PMID:27183195; IPI PMID:27183195; IDA PMID:28533364
- dcp2 (mRNA-decapping complex catalytic subunit Dcp2): part of, IDA PMID:18280239; IDA PMID:22323607; IDA PMID:27183195; IPI PMID:27183195; 1 more
- dcp1 (mRNA-decapping complex regulatory subunit Dcp1): part of, IDA PMID:18280239; IDA PMID:22323607; IDA PMID:27183195; IPI PMID:27183195; 1 more

GO term: RNA decapping complex
A protein complex consisting of a Dcp1 regulatory subunit and a Dcp2 catalytic subunit that has mRNA cap binding activity and is involved in decapping of nuclear-transcribed mRNA.
Identifier: GO:0098745
Synonyms: Dcp1-Dcp2 complex
Parent terms: is a protein-containing complex
